microRNA set: AGGGUCA
Species: Homo sapiens
Database: miEAA, miRBase Seed family mature

microRNAs (1):
hsa-miR-1178-5p
